detection of temperature stimulus involved in sensory perception of pain (GO:0050965)
Mus musculus, miEAA, GO Annotations indirect mature

microRNAs (34):
- mmu-let-7e-5p
- mmu-miR-124-3p
- mmu-miR-140-5p
- mmu-miR-149-5p
- mmu-miR-150-5p
- mmu-miR-15a-5p
- mmu-miR-17-3p
- mmu-miR-17-5p
- mmu-miR-182-5p
- mmu-miR-1843b-5p
- mmu-miR-1b-5p
- mmu-miR-203-3p
- mmu-miR-210-3p
- mmu-miR-24-3p
- mmu-miR-27a-3p
- mmu-miR-27b-3p
- mmu-miR-3097-5p
- mmu-miR-324-3p
- mmu-miR-340-5p
- mmu-miR-34b-5p
- mmu-miR-425-5p
- mmu-miR-466b-3p
- mmu-miR-466c-3p
- mmu-miR-466d-5p
- mmu-miR-466f-3p
- mmu-miR-466i-5p
- mmu-miR-466k
- mmu-miR-466l-5p
- mmu-miR-466m-3p
- mmu-miR-466o-3p
- mmu-miR-466p-3p
- mmu-miR-541-5p
- mmu-miR-654-3p
- mmu-miR-9-5p
